Organism: Mus musculus
Source: Mouse Genome Informatics, Mammalian Phenotype annotations of single-gene genotypes

Genes whose perturbation gives this phenotype (9):
- Anks6 (ankyrin repeat and sterile alpha motif domain containing 6): Anks6<tm1b(KOMP)Wtsi>/Anks6<tm1b(KOMP)Wtsi>; Anks6<tm1d(KOMP)Wtsi>/Anks6<tm1d(KOMP)Wtsi> PMID:32886109
- Ccdc39 (coiled-coil domain containing 39): Ccdc39<b2b1735Clo>/Ccdc39<b2b1735Clo>
- Dnaaf2 (dynein, axonemal assembly factor 2): Dnaaf2<tm1.1Mkis>/Dnaaf2<tm1.1Mkis> PMID:23525783
- Dnaaf3 (dynein, axonemal assembly factor 3): Dnaaf3<b2b1739Clo>/Dnaaf3<b2b1739Clo>
- Dnah11 (dynein, axonemal, heavy chain 11): Dnah11<b2b1775Clo>/Dnah11<b2b1775Clo>
- Dnah5 (dynein, axonemal, heavy chain 5): Dnah5<b2b002Clo>/Dnah5<b2b002Clo>; Dnah5<b2b2570Clo>/Dnah5<b2b2570Clo>; Dnah5<b2b2925Clo>/Dnah5<b2b2925Clo>
- Dnai1 (dynein axonemal intermediate chain 1): Dnai1<b2b1526Clo>/Dnai1<b2b1526Clo>
- Drc1 (dynein regulatory complex subunit 1): Drc1<b2b1654Clo>/Drc1<b2b1654Clo>; Drc1<b2b2237Clo>/Drc1<b2b2237Clo>
- Nek8 (NIMA (never in mitosis gene a)-related expressed kinase 8): Nek8<tm1Bei>/Nek8<tm1Bei> PMID:23274954

Phenotype: abdominal situs inversus
lateral transposition or mirroring of the viscera of the abdomen, sometimes incomplete, with all organs maintaining the normal relative position with respect to each other
Identifier: MP:0011249
Parent terms: is a abdominal situs abnormality
